Hepatitis C virus NS3 helicase (HCV NS3)
Therapeutic Target Database, successful target

Gene: HCV NS3
Synonyms: HCV Hepacivirin; HCV NS3P; HCV p70
Class: Peptidase
EC number: EC 3.4.21.98
Function: Core protein packages viral RNA to form a viral nucleocapsid, and promotes virion budding. Modulates viral translation initiation by interacting with HCV IRES and 40S ribosomal subunit. Also regulates many host cellular functions such as signaling pathways and apoptosis. Prevents the establishment of cellular antiviral state by blocking the interferon-alpha/beta (IFN-alpha/beta) and IFN-gamma signaling pathways and by inducing human STAT1 degradation. Thought to play a role in virus-mediated cell transformation leading to hepatocellular carcinomas. Interacts with, and activates STAT3 leading to cellular transformation. May repress the promoter of p53, and sequester CREB3 and SP110 isoform 3/Sp110b in the cytoplasm. Also represses cell cycle negative regulating factor CDKN1A, thereby interrupting an important check point of normal cell cycle regulation. Targets transcription factors involved in the regulation of inflammatory responses and in the immune response: suppresses NK-kappaB activation, and activates AP-1. Could mediate apoptotic pathways through association with TNF-type receptors TNFRSF1A and LTBR, although its effect on death receptor-induced apoptosis remains controversial. Enhances TRAIL mediated apoptosis, suggesting that it might play a role in immune-mediated liver cell injury. Seric core protein is able to bind C1QR1 at the T-cell surface, resulting in down-regulation of T-lymphocytes proliferation. May transactivate human MYC, Rous sarcoma virus LTR, and SV40 promoters. May suppress the human FOS and HIV-1 LTR activity. Alters lipid metabolism by interacting with hepatocellular proteins involved in lipid accumulation and storage. Core protein induces up-regulation of FAS promoter activity, and thereby probably contributes to the increased triglyceride accumulation in hepatocytes (steatosis) (By similarity).

Drugs by highest clinical status
Approved: Ombitasvir + paritaprevir + ritonavir (modulator)
Phase 2: GS-9451 (modulator); GS-9857 (inhibitor); BILN-2061 (inhibitor)
Phase 1: VBY-376 (inhibitor); ACH-2684 (modulator)
Terminated: BMS-605339 (inhibitor)
Investigative: AcAsp-D-Gla-Leu-Ile-Cha-Cys (inhibitor); Cbz-Ile-Leu-L-(difluoro)aminobutyric acid (inhibitor); AcGlu-Dif-Ile-Cha-Cys (inhibitor); AcGlu-Dif-Glu-Cha-Cys (inhibitor); AcAsp-Glu-Cha-Val-Prb-Cys (inhibitor); AcAsp-Glu-Dif-Glu-Cha-Fab (inhibitor); Ribavirin-TP (inhibitor); Ac-Glu-Cha-Cys (inhibitor); AcAsp-Glu-Dif-Ile-Cha-Cys (inhibitor); AcAsp-Glu-Met-Glu-Glu-Cys (inhibitor); Asp-D-Glu-Leu-Glu-Cha-Cys (inhibitor); Boc-Ile-Leu-L-(difluoro)aminobutyric aid (inhibitor); AcAsp-Glu-Dif-Ile-Cha-Cys-Pro-Nle-Asp-ValNH2 (inhibitor); AcAsp-Glu-Leu-Glu-Cha-Cys (inhibitor); Azapeptide (inhibitor); AcAsp-Glu-Cha-Val-Prb-Cpg (inhibitor); AcAsp-Glu-Met-Glu-Nal-Cyse (inhibitor); 2,4,6-Trihydroxy-3-nitro-N-tridecyl-benzamide (inhibitor); AcAsp-Glu-Dif-Ile-Cha-Cys-Pro-Cha-Asp-ValNH2 (inhibitor); AcAsp-Glu-Met-Glu-Cha-Cys (inhibitor); AcDif-Glu-Cha-Cys (inhibitor); AcAsp-Glu-Dif-Glu-Cha-Cys (inhibitor); SCH-68631 (inhibitor); AcDif-Ile-Cha-Cys (inhibitor); PATULIN (inhibitor); AcAsp-Gla-Leu-Ile-Cha-Cys (inhibitor); AcAsp-Glu-Dif-Lys-Cha-Cys (inhibitor); AcAsp-Glu-Dif-Ile-Cha-Cys-Iqc-Nle-Thr-TyrNH2 (inhibitor); SE RNA; AcAsp-D-Glu-Leu-Glu-Cha-Cys (inhibitor); AcGlu-Asp-Val-Val-Leu-Cys-Iqc-Nle-Thr-TyrNH2 (inhibitor); GNF-PF-3464 (inhibitor)
